Organism: Homo sapiens
Source: Enrichr library Azimuth Cell Types 2021
Set type: marker genes of a cell type
Resource: https://azimuth.hubmapconsortium.org/

Genes (10):
IFNG-AS1 NPSR1-AS1 NRXN3 FER1L6-AS2 KCNQ5 FEZF2 PCDH11X HTR2C CD36 DGKI

Gene list: FEZF2+ IFNG-AS1+ Layer 5-6 Glutamatergic Neuron CL0000679
